# ZNF655 (zinc finger protein 655)

Organism: Homo sapiens
Source: ChEA3 tissue library, upper GI
Content: genes co-expressed with the factor in samples of this tissue

Co-expressed genes (300):
RNF4, CNN2P9, AADACL3, MAGEE2, RP11-674I16.2, NPFF, KRT8P15, TLK2P1, KIRREL2, GGT8P, RP11-747H12.5, MADCAM1, RP1-96H9.5, RPSAP14, ST13P10, RPL23P11, HERC5, RP5-1118D24.2, RPL32P33, CLUHP3, SPIN1, AKR1E2, GAPDHP72, SLC12A9, RPL7P49,
ZKSCAN8P1, FTH1P7, SSH3, RPS27P20, CDH12P2, MIR1915HG, RPL23AP96, SLC10A1, NPM1P24, MORC1, RPL5P29, NKX2-3, RP11-692N5.2, GPAT2, GOLGA2P9, CNPPD1, HDX, TJP2, RPL35AP19, FOXO1, IZUMO2, CHIC2, RP11-95P9.1, MTMR14, PXMP4,
IGSF22, YME1L1, AC097713.5, SDR16C6P, TRMT11, ZDHHC5, AKAP11, RP11-331F4.4, SELENOI, KCNF1, PRKAR1B, ZNF689, RP11-83M16.3, BLOC1S5, DNPEP, RP11-486M3.3, AC007229.3, THAP5, YIPF7, CMC4, HMGB1P20, SUN1, ZNF662, REV3L, AIRE,
IQSEC2, TOB2, SAMD4B, AC007325.1, TLK1, TMEM214, GCLC, RPL21P108, CYP2C9, RP11-472I20.5, PNLIPRP2, RPL7P32, RPS26P47, GRSF1, ANP32BP1, GS1-124K5.12, RPS17P2, LASP1, ARF6, RP11-353H3.1, SH3TC1, MTCO2P19, RP11-26H16.1, EPHB2, ZNF461,
SMAD7, RPS26P3, RPL23P10, TM9SF1, NAA16, SLC19A2, RP11-401N16.2, TMEM187, RP11-301M17.1, FRMD5, NAGS, NKAPP1, RNF135, SLC39A11, RP11-744K17.8, CNDP2, AC007283.4, KPNA3, HIC1, SLC4A7, C6orf163, PTPRN2, RPL23AP74, ASNS, PREP,
RP11-172F4.2, SRM, H3P36, PARP8, MST1L, PAICS, YY1AP1, BAD, PSMD7, ZNF554, PADI4, DNAAF8, CXADR, WDR45B, RP11-574F21.3, NOXO1, PRRC2A, ZNF304, GLIS2, PACS1, TNFRSF19, RP11-390K5.1, NADSYN1, RFTN1P1, ELK4,
FBXL8, THOC2, FAM193A, TIPRL, RP11-324J13.1, TRAPPC3, TUT1, CTC-550B14.1, GPER1, ZKSCAN2, ATP6V0E2, ZNF12, SLC35D1, SMPD4, MDGA2, PLAAT4, WASF2, CYP2S1, DDX3X, UBR5, ADCK1, ACOT8, CDK5RAP2, ITIH5, AFG2A,
TRIM26, CCNQ, NCBP1, CLTC, SMG9, RP11-248J23.5, IQCE, PIP5K1B, SREBF2, MASTL, GOLPH3, ALKBH8, RP11-211A18.2, RALGDS, AC009362.2, GTF2H1, JMY, FOXQ1, RUFY1, TMEM39A, CD44, ZFPM1, PIK3IP1, RPL36P16, P3H3,
CLUL1, LIN54, VWA1, MELTF, AC087650.1, STAU2, TAS2R4, IPO8, PLXNB3, DHRS1, POLR2H, AC079834.1, TMEM86A, TIMM8A, SLC25A11, FHDC1, USP29, CTSH, C11orf68, ENOSF1, SRRM4, POM121L7P, PLK4, RABGEF1, MTHFD1,
CATSPERD, BAZ2A, CYP2B7P, INO80E, TRIM44, SRR, RPL13AP2, ZNF217, AZIN2, ZSCAN29, FRG1, YDJC, DYNLT2, POLR3E, PITPNB, TOM1, DHX15, CX3CL1, CANX, RPL7P7, GTF2IP4, LEMD3, RAVER2, BCAR1, THADA,
SLC39A9, ZNF770, LRRC9, MFGE8, SP3, ZNF648, CFL1P1, TSSK3, RP11-449H3.1, VIRMA, AGPAT2, PTAR1, KDM5A, RP11-162A23.5, SLC35F2, ITPRID2, BTLA, TEX35, KIAA2013, KCTD7, BRAT1, SEPTIN8, RASSF8, FKBP8, WASHC4,
TGFB1, GLYR1, ANAPC2, CD8A, PRKAB2, UBR1, USP20, CNNM1, FOSL2, EIF3B, VPS37D, RPS27AP2, ACO1, FLG2, PDS5A, RPLP1P6, AKT2, NOA1, SMARCD1, ALDH18A1, EIF4G1, AKIRIN1, SLC16A1, WIZ, EEF2
